positive regulation of lymphocyte migration
Macaca mulatta, Gene Ontology annotations

Any process that activates or increases the frequency, rate or extent of lymphocyte migration.

Identifier: GO:2000403
Parent terms: is a positive regulation of mononuclear cell migration; is a regulation of lymphocyte migration
Regulates: positively regulates lymphocyte migration
Child terms with annotated genes: positive regulation of lymphocyte chemotaxis (12); positive regulation of T cell migration (21)
Aspect: biological process
Evidence codes: IEA electronic annotation

Genes annotated directly (2):
- JAM2 (junctional adhesion molecule 2): involved in, IEA
- MADCAM1 (mucosal vascular addressin cell adhesion molecule 1): involved in, IEA

Further genes annotated to more specific terms (24):
ABL1, ADAM10, ADAM17, AIF1, APP, ASCL2, CCL3, CCL5, CCL7, CCR2, CXCL13, DOCK8, FADD, ITGB3, OXSR1, P4HB, PTK2B, PYCARD, RHOA, STK39, TMEM102, TNFRSF14, WNK1, WNT5A
